Gene list: GOMF_PROTEIN_TYROSINE_KINASE_ACTIVITY
Species: Homo sapiens
Database: MSigDB 2026.2.Hs, GO molecular function
Description: protein tyrosine kinase activity
Exact source: GO:0004713

Members (140):
JAK1, PDGFRL, DSTYK, TTN, ERBB2, TTK, LYN, CLK1, RET, PKM, PTK2, SRMS, BCR, BLK, PTK6, WEE2, CLK3, EPHB1, MTOR, CRIM1, MAP2K1, FRK, RIPK2, DYRK3, AXL,
TNK1, HIPK2, EPHA7, EPHA4, FLT1, BAZ1B, MAP2K2, EPHA5, PBK, KDR, FYN, NRP1, FGFR4, DDR1, STYK1, MELK, LCK, TTBK1, FGFR1, EPHA3, NTRK1, FGFR3, ALK, TEC, CLK4,
PDGFRA, HCK, ABL1, EIF2AK3, TXK, FLT4, TIE1, IGF1R, NTRK3, SRC, INSR, ERBB3, FER, EGFR, EFNB3, PDGFRB, TEK, RPS6KA5, MET, ROS1, ZAP70, TYRO3, MERTK, EIF2AK2, WEE1,
EPHB3, TYK2, EPHB2, DYRK2, FGFRL1, BTK, TESK2, CAMKK2, EPHA8, MAP2K3, EPHA2, ROR1, HIPK4, CHKA, CSF1R, ITK, FGR, STK16, NRP2, DDR2, FGFR2, HIPK1, MAP2K4, PTK2B, PKDCC,
EPHA1, EFNA3, MST1R, KIT, MAP2K6, EFEMP1, CSK, SYK, JAK3, CLK2, PRKCD, JAK2, ERBB4, PEAK1, HIPK3, DYRK1A, EPHB4, ABL2, NTRK2, EPHB6, EPHA10, TESK1, MUSK, PKN2, EPHA6,
FLT3, ROR2, INSRR, EFNA4, MAP2K5, BMX, MAP2K7, LTK, TNK2, MATK, LMTK1, DYRK1B, DYRK4, YES1, FES
